Organism: Saccharomyces cerevisiae S288C
Source: Alliance of Genome Resources disease annotations
Evidence codes: IEA electronic annotation

Associated genes (1):
- TUB2 (beta-tubulin): implicated via orthology, IEA based on TUBB3 (Hsa)

Disease: congenital fibrosis of the extraocular muscles 3A
A congenital fibrosis of the extraocular muscles that is characterized by a variable phenotype where individuals may not have bilateral involvement, may be able to raise the eyes above midline, or may not have blepharoptosis and that has material basis in heterozygous mutation in the TUBB3 gene on chromosome 16q24.
Identifier: DOID:0081017
Synonyms: CFEOM3A; congenital fibrosis of extraocular muscles 3A, with or without extraocular involvement; FEOM3 LOCUS
Parent terms: is a autosomal dominant disease; is a congenital fibrosis of the extraocular muscles; is a Hereditary Eye Diseases
